transmedullary neuron Tm5c
Drosophila melanogaster, Alliance of Genome Resources curated wild-type expression

Transmedullary Tm5 neuron that spans around eight medulla columns with lateral branches expanding out into the M1, M3 and M6 layers from a single vertical dendrite (Kind et al., 2021). It preferentially receives input from R8 (rather than R7) photoreceptor cells, and in most, but not all, cases these cells are selective for yellow (rather than pale) ommatidia (Kind et al., 2021). Its R8 input is mainly in layer M3 and it also receives input from the distal medullary amacrine neuron Dm8 in layer M6 (Karuppudurai et al., 2014). Its axon terminates near the boundary between lobula layers 5 and 6, with some cells having a branch in layer 4 (Kind et al., 2021). It provides input to the lobula intrinsic neuron Li4 via many synapses (Lin et al., 2016). It is a glutamatergic neuron (Gao et al., 2008; Karuppudurai et al., 2014).

Identifier: FBbt:00110074
Synonyms: Tm5c
Parent terms: is a transmedullary neuron Tm5; is a wide field transmedullary neuron; is a Notch OFF hemilineage secondary neuron; is a adult glutamatergic neuron

Genes expressed here (8):
- CG11155 (uncharacterized protein): (adult stage, RT-PCR) PMID:24507194
- clumsy (clumsy): (adult stage, RT-PCR) PMID:24507194
- DIP-delta (Dpr-interacting protein delta): (adult stage, in situ reporter) PMID:30467080
- DIP-eta (Dpr-interacting protein eta): (adult stage, in situ reporter) PMID:30467080
- Grik (grik): (adult stage, RT-PCR) PMID:24507194
- KaiR1D (Kainate-type ionotropic glutamate receptor subunit 1D): (adult stage, RT-PCR) PMID:24507194
- ort (ora transientless): (adult stage, in situ reporter) PMID:18957224; (adult stage, in situ reporter) PMID:24766346; 4 more
- VGlut (Vesicular glutamate transporter): (adult stage, RT-PCR) PMID:24507194; (adult stage, immunohistochemistry) PMID:24507194; 3 more
